GO0006165 nucleoside diphosphate phosphorylation
Mus musculus, miEAA, miRWalk GO mature

microRNAs (2):
mmu-miR-124-3p, mmu-miR-324-3p
